Organism: Mus musculus
Source: Gene Ontology annotations
Aspect: molecular function
Evidence codes: IEA electronic annotation; ISO sequence orthology

Genes annotated directly (1):
- Slc61a1 (solute carrier family 61 member 1): enables, IEA; ISO

GO term: molybdate ion transmembrane transporter activity
Enables the transfer of molybdate (MoO4 2-) ions from one side of a membrane to the other. Molybdate is the bivalent anion derived from molybdic acid.
Identifier: GO:0015098
Synonyms: molybdate transporter activity
Parent terms: is a transmembrane transporter activity
